# positive regulation of ATP-dependent activity

Organism: Rattus norvegicus
Source: Gene Ontology annotations
Aspect: biological process
Evidence codes: IDA direct assay; ISS sequence or structural similarity

Any process that activates or increases the rate of an ATP-dependent activity.

Genes annotated directly (5):
- Tor1aip1 (torsin 1A interacting protein 1): involved in, ISS
- Tnnt2 (troponin T2, cardiac type): involved in, ISS
- Napa (NSF attachment protein alpha): involved in, IDA (has input Nsf) PMID:11931741
- Tor1aip2 (torsin 1A interacting protein 2): involved in, ISS
- Rgn (regucalcin): involved in, IDA PMID:16786169

Further genes annotated to more specific terms (2):
- Plscr1 (phospholipid scramblase 1)
- Atp2a1 (ATPase sarcoplasmic/endoplasmic reticulum Ca2+ transporting 1)

Identifier: GO:0032781
Synonyms: positive regulation of adenosinetriphosphatase activity; positive regulation of ATPase activity; up regulation of ATPase activity; up-regulation of ATPase activity; upregulation of ATPase activity
Parent terms: is a regulation of ATP-dependent activity; is a positive regulation of molecular function
Child terms with annotated genes: positive regulation of ATPase-coupled calcium transmembrane transporter activity (1); positive regulation of DNA topoisomerase (ATP-hydrolyzing) activity (1)
